Organism: Mus musculus
Source: MSigDB 2026.2.Mm, Mammalian Phenotype Ontology

Members (5):
Gbx2, Pofut2, Rasip1, Tgfb1, Vegfa

Gene set: MP_ABNORMAL_VASCULAR_ENDOTHELIAL_CELL_DIFFERENTIATION
anomaly in the process whereby a relatively unspecialized cell acquires specialized features of an endothelial cell
Exact source: MP:0003543
